thiamine pyrophosphate binding
Nakaseomyces glabratus CBS 138, Gene Ontology annotations

Binding to thiamine pyrophosphate, the diphosphoric ester of thiamine. Acts as a coenzyme of several (de)carboxylases, transketolases, and alpha-oxoacid dehydrogenases.

Identifier: GO:0030976
Synonyms: aneurine pyrophosphate binding; cocarboxylase binding; diphosphothiamin binding; thiamin pyrophosphate binding; TPP binding
Parent terms: is a vitamin binding; is a anion binding; is a cation binding; is a quaternary ammonium group binding; is a heterocyclic compound binding; is a sulfur compound binding
Aspect: molecular function
Evidence codes: IEA electronic annotation

Genes annotated directly: enables, IEA (7):
- CAGL0K03465g
- ARO10 (phenylpyruvate decarboxylase ARO10)
- PDC5
- PDC1 (indolepyruvate decarboxylase 1)
- CAGL0M03245g
- THI3 (branched-chain-2-oxoacid decarboxylase THI3)
- KGD1 (alpha-ketoglutarate dehydrogenase KGD1)
